# TG(22:5(4Z,7Z,10Z,13Z,16Z)/20:4(8Z,11Z,14Z,17Z)/20:4(8Z,11Z,14Z,17Z))

Organism: Homo sapiens
Source: Harmonizome dataset HMDB Metabolites of Enzymes
Set type: metabolite
Association: protein-metabolite associations by manual literature curation
Measurement: association by literature curation

Genes (34):
MOGAT3 PNLIP LIPA LIPG DGAT2 MGLL CPT1A APOA4 PNLIPRP1 CETP APOC3 APOA1 PLB1 PNLIPRP2 CES1 CD36 CPT2 P4HB LIPE APOA5 LPL PNPLA4 CEL DGAT1 APOB
SLC27A1 MOGAT1 MTTP MOGAT2 LIPC APOE CPT1B PNPLA3 LIPF

Link: http://www.hmdb.ca/metabolites/HMDB55112
